GO term: cellular response to insulin stimulus
Organism: Mus musculus
Source: Gene Ontology annotations
Aspect: biological process
Evidence codes: IBA biological aspect of ancestor; IDA direct assay; IEA electronic annotation; IEP expression pattern; IGI genetic interaction; IMP mutant phenotype; ISO sequence orthology; ISS sequence or structural similarity
Any process that results in a change in state or activity of a cell (in terms of movement, secretion, enzyme production, gene expression, etc.) as a result of an insulin stimulus. Insulin is a polypeptide hormone produced by the islets of Langerhans of the pancreas in mammals, and by the homologous organs of other organisms.
Identifier: GO:0032869
Parent terms: is a response to insulin; is a cellular response to peptide hormone stimulus
Child terms with annotated genes: insulin receptor signaling pathway (89); glucose import in response to insulin stimulus (6)

Genes annotated directly (51):
- Rps6kb1 (ribosomal protein S6 kinase B1): acts upstream of or within, IGI with Mir494 PMID:24349514 | involved in, IBA
- Tsc2 (TSC complex subunit 2): acts upstream of or within, IMP PMID:18511518
- Lep (leptin): acts upstream of or within, IDA PMID:29519872
- Xbp1 (X-box binding protein 1): involved in, IDA PMID:20348926
- Tbc1d4 (TBC1 domain family, member 4): acts upstream of or within, IGI with Mir494 PMID:24349514 | involved in, ISS; ISO; IEA
- Pklr (pyruvate kinase liver and red blood cell): involved in, IBA; ISO
- Slc2a4 (solute carrier family 2 (facilitated glucose transporter), member 4): acts upstream of or within, IDA PMID:18227281 | involved in, IDA PMID:26240143; IEA; IBA; ISO
- Ghrhr (growth hormone releasing hormone receptor): acts upstream of or within, IDA (occurs in pituitary gland) PMID:16513828
- Wdtc1 (WD and tetratricopeptide repeats 1): acts upstream of or within, IMP PMID:17767906
- Bglap2 (bone gamma-carboxyglutamate protein 2): acts upstream of or within, IGI with MGI:MGI:2180470 PMID:17693256; IMP PMID:17693256 | involved in, IMP PMID:20655470; IMP PMID:20655471
- Prkci (protein kinase C, iota): involved in, IMP PMID:9819385; IBA; ISO; IEA
- Slc9a1 (solute carrier family 9 (sodium/hydrogen exchanger), member 1): involved in, ISO; IEA
- Sorbs1 (sorbin and SH3 domain containing 1): involved in, IMP PMID:11001060
- Akt3 (Akt serine/threonine kinase 3): acts upstream of or within, ISO; ISO PMID:10092583
- Uchl3 (ubiquitin carboxyl-terminal esterase L3 (ubiquitin thiolesterase)): involved in, IDA PMID:19837878
- Irs2 (insulin receptor substrate 2): acts upstream of or within, IDA (occurs in adipocyte) PMID:11375348 | involved in, ISO; IEA
- Pou4f2 (POU domain, class 4, transcription factor 2): involved in, IMP (part of cellular response to insulin stimulus; occurs in visceral fat; part of cellular response to insulin stimulus; occurs in skeletal muscle tissue) PMID:26670484
- Vamp2 (vesicle-associated membrane protein 2): acts upstream of or within, IDA PMID:18227281
- Ghsr (growth hormone secretagogue receptor): acts upstream of or within, IDA (occurs in pituitary gland) PMID:16513828
- Prkcz (protein kinase C, zeta): involved in, IBA; ISO
- Irs1 (insulin receptor substrate 1): acts upstream of or within, IDA (occurs in adipocyte) PMID:11375348 | involved in, ISO
- Mapkap1 (mitogen-activated protein kinase associated protein 1): involved in, IDA PMID:23142081
- Slc39a14 (solute carrier family 39 (zinc transporter), member 14): involved in, IMP PMID:27703010
- Pcsk9 (proprotein convertase subtilisin/kexin type 9): involved in, IDA PMID:16407292; ISO; IEA
- Rhoq (ras homolog family member Q): involved in, IMP PMID:11821390; IEA; ISO
- Syap1 (synapse associated protein 1): involved in, IMP PMID:23300339; IEA; ISO
- Gstp1 (glutathione S-transferase, pi 1): involved in, ISS
- Pck1 (phosphoenolpyruvate carboxykinase 1, cytosolic): involved in, ISS; IBA; IEA; ISO
- Trarg1 (trafficking regulator of GLUT4 (SLC2A4) 1): acts upstream of or within, IMP PMID:26629404 | involved in, IDA PMID:26240143; IBA
- Capn10 (calpain 10): involved in, IMP PMID:12974673; IEA; ISO
- Akt1 (Akt serine/threonine kinase 1): acts upstream of or within, IDA PMID:17715136; IMP PMID:17715136; ISO | involved in, IDA PMID:19139280; ISO; IEA
- Pik3r2 (phosphoinositide-3-kinase regulatory subunit 2): involved in, IDA PMID:20348926
- Pparg (peroxisome proliferator activated receptor gamma): acts upstream of or within, IMP PMID:26629404 | involved in, ISO
- Rab10 (RAB10, member RAS oncogene family): involved in, IMP PMID:17403373; IMP PMID:22908308
- Eprs1 (glutamyl-prolyl-tRNA synthetase 1): involved in, IMP PMID:28178239
- Rab8a (RAB8A, member RAS oncogene family): involved in, ISS; ISO; IEA
- Lpin1 (lipin 1): acts upstream of or within, IMP (occurs in adipocyte; occurs in inguinal fat pad) PMID:10438476 | involved in, IBA; ISO
- Inhbb (inhibin beta-B): involved in, IEP PMID:19491194
- Myo5a (myosin VA): involved in, IMP PMID:22908308
- Mtor (mechanistic target of rapamycin kinase): involved in, IDA PMID:23142081; IEA; ISO
- Bglap (bone gamma carboxyglutamate protein): involved in, IMP PMID:17693256; IMP PMID:20655470; IMP PMID:20655471
- Adipoq (adiponectin, C1Q and collagen domain containing): acts upstream of or within, IGI with Bglap2 PMID:17693256 | involved in, ISO
- Rb1 (RB transcriptional corepressor 1): involved in, IDA (part of chondrocyte differentiation) PMID:18638549
- Igf1r (insulin-like growth factor I receptor): acts upstream of or within, IMP PMID:21677284 | involved in, IEA
- Otop1 (otopetrin 1): involved in, IMP PMID:24379350
- Trib3 (tribbles pseudokinase 3): involved in, IDA PMID:12791994
- Akt2 (Akt serine/threonine kinase 2): acts upstream of or within, ISO | involved in, IEA; ISO
- Pik3r1 (phosphoinositide-3-kinase regulatory subunit 1): involved in, IDA PMID:20348926; IEA; ISO
- Dennd4c (DENN domain containing 4C): involved in, IMP PMID:21454697; IBA
- Foxo1 (forkhead box O1): involved in, IDA PMID:17681146
- Gh (growth hormone): acts upstream of or within, IDA (occurs in pituitary gland) PMID:16513828

Genes annotated directly: involved in, IEA (21):
Alas1, Ca3, Cbs, Ccl2, Cflar, Eef2k, Errfi1, Fbp1, Foxe1, G6pc1, Gclc, Got1, Hmgcs2, Pdpk1, Ptpn1, Rarres2, Srebf1, Srsf5, Star, Tat, Ucp2

Genes annotated directly: involved in, ISO (13):
- Sp1 (trans-acting transcription factor 1)
- Gck (glucokinase)
- Pak1 (p21 (RAC1) activated kinase 1)
- Pten (phosphatase and tensin homolog)
- Ywhag (tyrosine 3-monooxygenase/tryptophan 5-monooxygenase activation protein, gamma polypeptide)
- Cdk2 (cyclin dependent kinase 2)
- Cyfip1 (cytoplasmic FMR1 interacting protein 1)
- Hdac9 (histone deacetylase 9)
- Gpam (glycerol-3-phosphate acyltransferase, mitochondrial)
- Parp1 (poly (ADP-ribose) polymerase family, member 1)
- Enpp1 (ectonucleotide pyrophosphatase/phosphodiesterase 1)
- Ceacam2 (CEA cell adhesion molecule 2)
- Grb14 (growth factor receptor bound protein 14)

Genes annotated directly: involved in, IEA; ISO (6):
- Gsk3a (glycogen synthase kinase 3 alpha)
- Insr (insulin receptor)
- Kat2b (K(lysine) acetyltransferase 2B)
- Pik3ca (phosphatidylinositol-4,5-bisphosphate 3-kinase catalytic subunit alpha)
- Prkdc (protein kinase, DNA activated, catalytic polypeptide)
- Usf1 (upstream transcription factor 1)

Genes annotated directly: involved in, ISS; ISO (5):
Ceacam1 Cpeb1 Cpeb2 Gpld1 Rab13

Genes annotated directly: involved in, ISS; IEA; ISO (4):
Rab31, Slc25a33, Inpp5k, Zfp36l1

Genes annotated directly: acts upstream of or within, ISO (4):
- Cul3 (cullin 3)
- Kbtbd2 (kelch repeat and BTB (POZ) domain containing 2)
- Rbx1 (ring-box 1)
- Sgk1 (serum/glucocorticoid regulated kinase 1)

Genes annotated directly: involved in, IBA (6):
Insig1, Insig2, Lpin2, Lpin3, Pck2, Pkm

Further genes annotated to more specific terms (68):
- C2cd5 (C2 calcium-dependent domain containing 5)
- Rpe65 (retinal pigment epithelium 65)
- Mapk1 (mitogen-activated protein kinase 1)
- Blvra (biliverdin reductase A)
- Srsf3 (serine and arginine-rich splicing factor 3)
- Mapk3 (mitogen-activated protein kinase 3)
- Fer (FER tyrosine kinase)
- Ptpn2 (protein tyrosine phosphatase, non-receptor type 2)
- Csrp3 (cysteine and glycine-rich protein 3)
- Hmga1 (high mobility group AT-hook 1)
- Foxo4 (forkhead box O4)
- Obp2a (odorant binding protein 2A)
- Insrr (insulin receptor-related receptor)
- Slc2a8 (solute carrier family 2, (facilitated glucose transporter), member 8)
- Col6a1 (collagen, type VI, alpha 1)
- Pdk2 (pyruvate dehydrogenase kinase, isoenzyme 2)
- Eif4ebp1 (eukaryotic translation initiation factor 4E binding protein 1)
- Dnai1 (dynein axonemal intermediate chain 1)
- Stxbp4 (syntaxin binding protein 4)
- Bcar1 (breast cancer anti-estrogen resistance 1)
- Pdk4 (pyruvate dehydrogenase kinase, isoenzyme 4)
- Cul7 (cullin 7)
- Ndel1 (nudE neurodevelopment protein 1 like 1)
- Socs7 (suppressor of cytokine signaling 7)
- Sgcb (sarcoglycan, beta (dystrophin-associated glycoprotein))
- Appl1 (adaptor protein, phosphotyrosine interaction, PH domain and leucine zipper containing 1)
- Foxc2 (forkhead box C2)
- Irs3 (insulin receptor substrate 3)
- Pik3r3 (phosphoinositide-3-kinase regulatory subunit 3)
- Slc27a1 (solute carrier family 27 (fatty acid transporter), member 1)
- Sik2 (salt inducible kinase 2)
- Raf1 (Raf1 proto-oncogene, serine/threonine kinase)
- Sos1 (SOS Ras/Rac guanine nucleotide exchange factor 1)
- Map2k1 (mitogen-activated protein kinase kinase 1)
- Mup5 (major urinary protein 5)
- Zdhhc7 (zinc finger, DHHC domain containing 7)
- Ins1 (insulin I)
- Igf2 (insulin-like growth factor 2)
- Blvrb (biliverdin reductase B)
- Igf1 (insulin-like growth factor 1)
- Mup4 (major urinary protein 4)
- Mup11 (major urinary protein 11)
- Irs4 (insulin receptor substrate 4)
- Sos2 (SOS Ras/Rho guanine nucleotide exchange factor 2)
- Slc27a4 (solute carrier family 27 (fatty acid transporter), member 4)
- Mup3 (major urinary protein 3)
- Pde3b (phosphodiesterase 3B, cGMP-inhibited)
- Mup1 (major urinary protein 1)
- Apc (APC, WNT signaling pathway regulator)
- Hras (Hras proto-oncogene, GTPase)
- Ptpra (protein tyrosine phosphatase receptor type A)
- Grb10 (growth factor receptor bound protein 10)
- Shc1 (src homology 2 domain-containing transforming protein C1)
- Fbxw8 (F-box and WD-40 domain protein 8)
- Mup2 (major urinary protein 2)
- Zfp106 (zinc finger protein 106)
- Grb2 (growth factor receptor bound protein 2)
- Smarcc1 (SWI/SNF related BAF chromatin remodeling complex subunit C1)
- Plcb1 (phospholipase C, beta 1)
- Mtcl2 (microtubule crosslinking factor 2)
- Gsk3b (glycogen synthase kinase 3 beta)
- Ins2 (insulin II)
- Eif4ebp2 (eukaryotic translation initiation factor 4E binding protein 2)
- Cav2 (caveolin 2)
- Phip (pleckstrin homology domain interacting protein)
- Sh2b2 (SH2B adaptor protein 2)
- Bcar3 (breast cancer anti-estrogen resistance 3)
- Igfbp1 (insulin-like growth factor binding protein 1)
